Organism: Homo sapiens
Source: Orphanet rare diseases and associated genes

Associated genes (1):
- COL27A1 (collagen type XXVII alpha 1 chain): disease-causing germline mutation(s), PMID:24986830

Disease: Steel syndrome
A rare genetic bone disease characterized by short stature, bilateral congenital hip dislocation, radial head dislocation, carpal coalition, scoliosis, pes cavus, and atlantoaxial subluxation. Dysmorphic facial features include broad forehead, broad nasal bridge, hypertelorism, and mild midface hypoplasia. Association with bilateral sensorineural hearing loss has also been described.
Identifier: ORPHA:438117
Parent terms: is a Primary bone dysplasia with multiple joint dislocations
